Organism: Homo sapiens
Source: Harmonizome dataset GO Biological Process Annotations 2015
Set type: biological process

Genes (79):
ABL1, ABL2, AXL, BCL3, C1QBP, CARMIL2, CCR2, CCR7, CD2, CD274, CD276, CD3E, CEBPG, EBI3, FADD, FOXP3, FZD5, GAS6, GATA3, HLA-DPA1, HLA-DPB1, HSPD1, IFNAR1, IFNL1, IL10,
IL12A, IL12B, IL12RB1, IL12RB2, IL18, IL18R1, IL1B, IL2, IL20RB, IL21, IL23A, IL23R, IL27, IL27RA, IL33, IL33R, IL36RN, INHA, INHBA, IRF8, ISG15, ISL1, LILRB1, LTA, NOD2,
PDCD1LG2, PDE4B, PDE4D, PGLYRP1, PGLYRP2, PGLYRP3, PGLYRP4, PRNP, PYCARD, RARA, RIPK2, RIPK3, SASH3, SCGB1A1, SLC11A1, TLR3, TLR4, TLR7, TLR8, TLR9, TNF, TNFRSF13C, TNFSF4, TNFSF9, TXK,
WNT5A, XCL1, ZFPM1, ZP3

Gene list: regulation of interferon-gamma production
Any process that modulates the frequency, rate, or extent of interferon-gamma production. Interferon-gamma is also known as type II interferon. (Gene Ontology, GO_0032649)
Link: http://amigo.geneontology.org/amigo/term/GO:0032649
